myosin heavy chain kinase activity
Dictyostelium discoideum, Gene Ontology annotations

Catalysis of the reaction: ATP + myosin-heavy-chain = ADP + myosin-heavy-chain phosphate.

Identifier: GO:0016905
Parent terms: is a calcium/calmodulin-dependent protein kinase activity
Aspect: molecular function
Evidence codes: IBA biological aspect of ancestor; IDA direct assay; IEA electronic annotation; IMP mutant phenotype; ISS sequence or structural similarity

Genes annotated directly (6):
- ak1 (Alpha kinase family protein): enables, IBA
- mhkA (Alpha kinase family protein): enables, IDA (has input mhkA) PMID:2176841; IDA PMID:3027076; IDA PMID:7822274; IEA; 1 more
- mhkB (Alpha kinase family protein): enables, IDA PMID:9115238; IEA; IBA
- mhkC (Alpha kinase family protein): enables, IMP PMID:12475956; IEA; IBA
- mhkD (Alpha kinase family protein): enables, IEA; IBA; ISS PMID:12952069
- pakB (PAKA subfamily protein kinase): enables, IDA (has input myoK) PMID:20200225; IDA (has input myoD) PMID:8943216
